# salivary gland disease

Organism: Mus musculus
Source: Rat Genome Database disease ontology annotations
Evidence codes: IDA direct assay

A mouth disease located in the salivary gland.

Genes annotated directly (1):
- Casp3 (caspase 3): IDA PMID:19356238

Further genes annotated to more specific terms (186):
Adcy5, Afg3l2, Agk, Aire, Anxa7, Apoe, Aqp1, Arid1b, Aspm, Atp1a3, Atp6v1a, Atrx, Bcl11a, Bcl11b, Bdnf, Bst2, C3, Ca1, Ca2, Cacna1c, Calm1, Cast, Ccnd1, Ccr2, Ccr5,
Ccr7, Cd4, Cd40lg, Cdh1, Cdkn1a, Chaf1b, Cic, Cit, Clcn4, Cldn10, Col2a1, Creld1, Crp, Ctla4, Cyp19a1, Cyp1a1, Dapk1, Ddx3x, Deaf1, Dgkq, Dtl, Dync1h1, Dyrk1a, E2f1, Efhd1,
En1, Ep300, Espl1, Ezh1, Fanca, Fas, Fat1, Fgf10, Fgf8, Fn1, Foxg1, Foxp1, Gas2, Gas6, Gatad2b, Gdnf, Gins2, Gon4l, Gstm1, Gtf2i, Gucy1a1, H2-Aa, H2-Ab1, H2-Eb1, Hmox1,
Hnrnph1, Homer3, Huwe1, Icam1, Id3, Ifng, Igfbp2, Il10, Il12a, Il13, Il17a, Il18, Il1rn, Il2, Il23r, Il27, Il2ra, Il4, Il6, Irak1bp1, Irx4, Isyna1, Itgb4, Itsn2, Jag1,
Kdr, Kmt2a, Krt15, Krt5, Lta, Map3k14, Marcks, Mark2, Med13l, Mier2, Mir155, Mlc1, Mmp3, Mmp9, mt-Nd4, Mto1, Mtus1, Muc16, Muc19, Muc5ac, Ncf1, Nefl, Neto2, Nfkbia, Nono,
Pcsk1n, Pdzk1, Phip, Pik3r1, Pla2g6, Plag1, Polg, Polr3a, Pon1, Ppfia3, Prdm1, Prkd1, Ptch1, Ptgs1, Ptpn22, Pttg1, Pura, Pygb, Rbfox2, Reg1, Rorc, Sars2, Satb1, Satb2, Scn8a,
Selp, Serpinf1, Slc12a2, Slc24a3, Slc26a3, Smarca4, Smc1a, Son, Sox11, Sox4, Sptan1, St14, St3gal4, Stat4, Tac1, Tcf4, Tgfb1, Thbs1, Tmem161b, Tnf, Tnfaip3, Tnfsf13b, Tnip1, Top2a, Traf3ip2,
Tubb4a, Uchl1, Vars2, Vcan, Vim, Vip, Vps13a, Wac, Wnt5b, Xrcc1, Zdhhc9

Identifier: DOID:10854
Synonyms: non-neoplastic salivary gland disease; salivary gland diseases
Parent terms: is a mouth disease
Child terms with annotated genes: aplasia of lacrimal and salivary glands (1); parotid disease (3); sialadenitis (6); submandibular gland disease (1); Sialorrhea (49); Salivary Gland Neoplasms (56); Xerostomia (74)
